Organism: Homo sapiens
Source: Rat Genome Database Pathway Ontology annotations
Evidence codes: EXP inferred from experiment

Genes annotated directly: EXP from SMPDB (6):
- CYP2C19 (cytochrome P450 family 2 subfamily C member 19)
- CYP2C9 (cytochrome P450 family 2 subfamily C member 9)
- CYP2D6 (cytochrome P450 family 2 subfamily D member 6 (gene/pseudogene))
- CYP3A4 (cytochrome P450 family 3 subfamily A member 4)
- CYP3A5 (cytochrome P450 family 3 subfamily A member 5)
- SLC6A4 (solute carrier family 6 member 4)

Pathway: fluoxetine pharmacokinetics pathway
The pathway of processing - absorption, distribution, metabolism or elimination - of fluoxetine. Genetic variations can result in changes in the availability of the drug.
Identifier: PW:0002029
Parent terms: is a fluoxetine drug pathway
